# WAY-350383

Organism: Homo sapiens
Source: Probes & Drugs

Targets (16):
- SAE1 (SUMO1 activating enzyme subunit 1): biochemical pActivity 5.57
- CACNA1B (calcium voltage-gated channel subunit alpha1 B): biochemical pActivity 4.88
- UBA2 (ubiquitin like modifier activating enzyme 2): biochemical pActivity 5.57
- POLB (DNA polymerase beta): biochemical pActivity 4.55
- APBA1 (amyloid beta precursor protein binding family A member 1): biochemical pActivity 4.88
- ALDH1A1 (aldehyde dehydrogenase 1 family member A1): biochemical pActivity 5.4
- TDP1 (tyrosyl-DNA phosphodiesterase 1): biochemical pActivity 5.0
- TGR: biochemical pActivity 5.75
- MCL1 (MCL1 apoptosis regulator, BCL2 family member): biochemical pActivity 5.49
- THRB (thyroid hormone receptor beta): biochemical pActivity 4.45
- MAPT (microtubule associated protein tau): biochemical pActivity 4.4
- KDM4E (lysine demethylase 4E): biochemical pActivity 4.55
- FTL (ferritin light chain): biochemical pActivity 4.6
- AMPC: biochemical pActivity 6.2
- UBE2I (ubiquitin conjugating enzyme E2 I): biochemical pActivity 5.57
- RECQL (RecQ like helicase): biochemical pActivity 4.72
